# Leukocyte, kidney

Organism: Homo sapiens
Source: Human Reference Atlas ASCT+B tables
Organ: kidney

Gene markers (1):
PTPRC

Protein markers (1):
PTPRC

Located in: Interstitium
